# PURB

Organism: Homo sapiens
Source: miEAA, NPInter mature

microRNAs (40):
hsa-miR-101-3p, hsa-miR-105-3p, hsa-miR-1284, hsa-miR-1286, hsa-miR-142-3p, hsa-miR-144-3p, hsa-miR-149-3p, hsa-miR-15b-3p, hsa-miR-214-3p, hsa-miR-216a-3p, hsa-miR-217-5p, hsa-miR-218-1-3p, hsa-miR-22-3p, hsa-miR-24-2-5p, hsa-miR-300, hsa-miR-3134, hsa-miR-3145-3p, hsa-miR-3164, hsa-miR-3167, hsa-miR-3171, hsa-miR-320a-3p, hsa-miR-320b, hsa-miR-320c, hsa-miR-320d, hsa-miR-326,
hsa-miR-330-3p, hsa-miR-33b-3p, hsa-miR-365a-3p, hsa-miR-375-3p, hsa-miR-381-3p, hsa-miR-382-3p, hsa-miR-424-3p, hsa-miR-4429, hsa-miR-532-3p, hsa-miR-582-3p, hsa-miR-6807-3p, hsa-miR-7-2-3p, hsa-miR-760, hsa-miR-761, hsa-miR-876-3p
